Organism: Mus musculus
Source: Enrichr library Allen Brain Atlas
Set type: genes expressed above or below the brain average in a brain structure
Resource: http://www.brain-map.org/

Up-regulated or higher (301):
A2m, Aass, Acaa2, Acadsb, Adam32, Adam7, Adamts5, Adcy4, Adgre5, Adgrf2, Adgrg3, Ak8, Amotl2, Ankrd16, Anxa9, Apln, Ar, Arsi, Asah2, Asb12, Asb17, Aspg, Atg16l2, Atp1a4, Bcl2a1a,
Best2, Bpifc, Brs3, C12ORF71, C14ORF93, C15ORF43, C17ORF97, C2ORF40, C2ORF82, C3ORF20, C5ar1, C5ORF47, C6ORF141, C8b, C9ORF173, C9ORF50, C9ORF89, Ca7, Cacna2d4, Card9, Ccdc85a, CCT8L2, Cdh15, Cdh17, Cdh3,
Cdkn2aip, Cenpl, Cep70, Cfap263, Cfap65, Chrac1, Chrnb1, Cited1, Cldn2, Clec11a, Clgn, Cmc1, Col4a6, Cpvl, Creb3l1, CST9L, DAZ2, Ddt, Dipk1c, Dmrt3, Dqx1, Dram2, Dusp28, Eaf1, Eci2,
Elmod3, Eps8l1, Evi2a, Evpl, F2rl2, F5, Faf1, Fam161a, Fap, Fbln5, Fbln7, Fbn1, Fbn2, Fbxo24, Fbxo36, Fbxo40, Fbxo5, Fchsd2, Fermt3, Fgfr4, Fkbp7, Fnta, Folr1, Foxd1, Foxd4,
Foxl1, Fyttd1, Fzd4, Gadd45b, Gas2, Gata3, Gbx2, Gemin7, Gen1, Ghrh, Gimap1-gimap5, Gja8, Gldn, Glra4, Glud1, Gm2a, Gnat3, Gp2, Gpr119, Gpr157, Grb7, Gsc, Guca2a, Gxylt1, H2aj,
Hand1, Hbp1, Hibch, Higd1a, Hmgxb4, Hoxa2, Hoxb2, Hoxb5, Hoxb6, Hoxc4, Hscb, Ikzf4, Il17d, Il4ra, Il6, Ildr1, Ing5, Inhbb, Ints2, Iqcf5, Iqsec3, Itga9, Itgb1bp2, Kank2, Kank4,
Kat2b, Kazald1, Kcnj13, Kcnj14, Kcnq4, KIAA1919, Kif15, Kirrel1, Krt5, Krt81, Nrl, Ldaf1, Ldlrap1, Lif, Litaf, LOC81691, Lyzl6, Mageb1, Mat1a, Mbnl1, Mc4r, Mdga2, Mgmt, Cblif, Morc4,
Mpz, Mrap2, Mthfd1l, Myo1a, N4bp2, Naalad2, Nat9, Ncr1, Ndp, Nfe2l2, Nr1i3, Nr2f6, Nrm, Olr1, Ooep, Or51s1, Otoa, Otop2, Parva, Pax8, Pcdhb2, Pde1c, Pdlim2, Pfkfb1, Pgls,
Phox2b, Pla2g12a, Plcd4, Plin4, Pold3, Polg2, Polm, Prmt3, Prox2, Ptger4, Ptgfr, Ptpn7, Rab38, Rarres1, Rbak, Renbp, Rhbdd3, Rilp, Rnase11, Rnase6, Rnaseh2a, Rpp14, Rtel1, Rtp1, S1pr3,
Sall3, Sart1, Saxo6, Scrt1, Scube3, Sdr9c7, Sema5b, Sfmbt2, Sh2d4a, Siglec1, Slc22a14, Slc22a8, Slc25a31, Nat2, Slc38a9, Slc40a1, Slc4a5, Slc6a16, SLCO1B3, Slco1c1, Sned1, Sostdc1, Sox9, Spata22, Spice1,
Sprr3, Sspo, Sstr5, Steap1, Steap4, Stk17b, Stk24, Sumo3, Suv39h2, Svep1, Synrg, Taf5, Tas1r3, Tas2r146-ps1, TAS2R41, Tbc1d4, Tbx20, Tcaf2, Tekt5, Terf2ip, Tfpi2, Tgfbrap1, Thg1l, Timm17a, Tlr7,
Tmem160, Tnfrsf1a, Tns4, TP53BP2, Traf3ip3, Trex2, Trmt2b, Trnau1ap, Troap, Trpv4, Uaca, Ube2d2a, Ugt2a3, Unc13d, Vars2, Wif1, Xkr8, Zc3h12c, Zcwpw2, Zfp488, Zfp511, Zkscan2, Zmat1, ZNF438, ZNF764,
Zup1

Down-regulated or lower (300):
Acox1, Adipoq, Agap2, Amt, Angel2, Ap3m2, Apba3, Api5, Apip, Arcn1, Arid1b, Arid3b, Ark2c, Arl2bp, Arl6ip5, Armcx2, Arpc3, Astn1, Atg13, Atp6v0d1, Bbs4, Bcap29, Bex1, Bex4, Bzw1,
C12ORF10, C6ORF62, C7ORF43, Cacna2d1, Camk2b, Ccnd1, Ccnl1, Cdh11, Cdk17, Cgref1, Chd3, Chd5, Chsy1, Clstn3, Cnot6l, Cnpy3, Cnpy4, Col6a2, Commd3, Copz1, Copz2, Cort, Cpne7, Cpsf7, Crhbp,
Cryl1, Cryzl1, Csnk1e, Ctdspl2, Ctns, Ctxn1, Cul4b, Cxadr, Cyc1, Cyp46a1, Dapk1, Dcaf7, Dctn3, Dctn4, Dgkg, Dhx30, Dhx8, Dnajc4, Dohh, Dolpp1, Drd1, Dscam, Edc4, Eef1b2, Egfl7,
Eif2s1, Enox1, Erp44, Esco1, Esyt2, Exoc7, Exosc7, Fam117b, Fam120c, Fam50a, Fam76a, Fbxo25, Fbxw11, Fbxw4, Fermt2, Ferry3, Fga, Fibin, Flcn, Flrt1, Foxj2, Ftsj3, Fubp3, Fxr2, Gabra1,
Gabrb2, Gamt, Gap43, Gnao1, Golm2, Gpr83, Gps1, Gramd1a, Gria1, Grik5, Grip1, Gstp1, Gtf2a1, Gtf3c2, Hcfc2, Herc1, Hpcal4, Hspa2, Ica1l, Ift38, Igsf8, Il1rapl1, Jph4, Katnal1, Kcna4,
Khsrp, KIAA1467, Kmt5b, Kri1, Ldha, Lhfpl4, Lhx9, Llgl2, Lmtk3, Lrrc8d, Lrrn3, Ltk, Lyrm4, Macroh2a1, Madd, Man1a2, Mansc1, Mast3, Mbd6, Mboat7, Mcfd2, Mcrip1, Mdfi, Mdm4, Mef2c,
Mn1, Mttp, Myt1l, Nck2, Ncoa3, Ndufb9, Nectin2, Nedd4l, Nedd8, Nell2, Nin, Nipal3, Nlgn3, Nme7, Npas1, Npepps, Nr2c1, Nsf, Nucks1, Oaf, Osbpl2, Osgep, P4ha1, Pa2g4, Pank1,
Parp8, Pcbp4, Pcdh1, Pdzd4, Pea15a, Pex3, Pfkl, Phf13, Phf14, Phyh, Pias2, Pigyl, Pip4k2b, Pkm, Pnma2, Polb, Pou5f2, Ppme1, Ppp1r9a, Prr12, Prr14, Prrc2b, Psme1, Pten, Ptgs2,
Ptk2b, Ptp4a3, Ptprn2, Ptpro, Rab11fip3, Rab11fip4, Rab1a, Rab24, Rab3c, Rab6a, Rac1, Ralyl, Rasal1, Rbbp7, Rbm7, Retreg2, Rgs8, Rhbdl1, Rnase9, Rnasek, Rnf114, Rnf180, Rpap3, Rpn2, Rps14,
Rps21, Rps3, Rtl6, Samd12, Sar1a, Scn3b, Sdccag8, Selenow, Senp2, Senp6, Sgsm2, Sh3glb2, Shisa7, Sim2, Slc16a13, Slc24a3, Slc39a10, Slc6a7, Sox12, Spats2l, Spcs1, Sprn, Sqle, Srsf3, Ssbp4,
St18, St6gal2, St6galnac5, St8sia3, Stx1a, Stx5a, Stxbp2, Syn2, Tbc1d13, Tdrkh, Tef, Tet2, Tm4sf5, Tm9sf3, Tmbim6, Tmed10, Tmed7, Tmeff2, Tmem183a, Tmem198, Tmem201, Tmem38a, Tollip, Top2b, Tpd52,
Tpm3, Trafd1, Trappc9, Tsnax, Tspoap1, Tspyl1, Tusc3, Txndc12, Ube2h, Ube2k, Unc79, Use1, Usp4, Vmac, Vps33a, Vti1b, Wdr26, Wdr74, Wrnip1, Wwp2, Xpnpep1, Zfp207, Zmynd11, ZNF644, Zwint

Gene set: Medulla, sensory related
